Organism: Caenorhabditis elegans
Source: WormEnrichr library GO Biological Process AutoRIF
Set type: genes linked to the term through PubMed papers that mention both

Genes (15):
ccr-4 cdk-11.1 cye-1 F46C5.9 gld-1 let-711 mbk-2 mei-1 mel-26 pcn-1 rsa-2 unc-75 wee-1.3 zyg-1 zyg-9

Gene set: negative regulation of mitotic cell cycle (GO:0045930)
